# normal mitotic spindle assembly

Organism: Schizosaccharomyces pombe
Source: PomBase single-locus phenotype annotations

A cellular process phenotype in which assembly of the mitotic spindle is normal (i.e. indistinguishable from wild type). Spindle assembly is the aggregation, arrangement and bonding together of a set of components to form the spindle.

Genes whose perturbation gives this phenotype (7):
- alm1 (nucleoporin Alm1): alm1delta (deletion, cell growth assay) PMID:28974540
- alp4 (gamma tubulin complex GCP2 subunit Alp4): alp4-C(566-784) (partial_amino_acid_deletion, Overexpression, microscopy) PMID:16611237
- cut7 (kinesin-5 family plus-end directed microtubule motor, bimC subfamily Cut7): cut7-446 (amino_acid_mutation, Knockdown, microscopy) PMID:32441227; cut7-T1011A (amino_acid_mutation, Not assayed or wild type, microscopy) PMID:9490630
- mal3 (microtubule-binding protein Mal3): mal3(135-241) (partial_amino_acid_deletion, Overexpression, microscopy) PMID:32441227; mal3(1-197) (partial_amino_acid_deletion, Overexpression, microscopy) PMID:32441227; mal3(1-241),Q89E (amino_acid_deletion_and_mutation, Overexpression, microscopy) PMID:32441227; 3 more
- plo1 (Polo kinase Plo1): plo1-1 (amino_acid_mutation, Not assayed or wild type, microscopy) PMID:11250892
- sad1 (protein Sad1): sad1.2 (amino_acid_mutation, Not assayed or wild type, microscopy) PMID:27889481
- top2 (DNA topoisomerase II): top2-191 (unknown, Not assayed or wild type, microscopy) PMID:15957215

Identifier: FYPO:0004367
Synonyms: normal mitotic spindle assembly during vegetative growth; normal mitotic spindle formation; normal spindle assembly during vegetative growth
Parent terms: is a normal cellular process during vegetative growth
